Organism: Homo sapiens
Source: miEAA, miRBase Seed family mature

microRNAs (2):
- hsa-miR-4273
- hsa-miR-7156-5p

microRNA set: UGUUCUC
